# Hajdu-Cheney syndrome

Organism: Danio rerio
Source: Alliance of Genome Resources disease annotations
Evidence codes: IEA electronic annotation

A bone disease characterized by short stature, coarse and dysmorphic facies, bowing of the long bones, and vertebral anomalies that has material basis in heterozygous mutation in the NOTCH2 gene on chromosome 1p12.

Associated genes (1):
- notch2 (notch receptor 2): implicated via orthology, IEA based on NOTCH2 (Hsa), Notch2 (Mmu)

Identifier: DOID:2736
Synonyms: acroosteolysis with osteoporosis and changes in skull and mandible; arthrodentoosteodysplasia; arthrodentoosteodysplasias; Cheney syndrome; HJCYS; multicentric osteolyses
Parent terms: is a autosomal dominant disease; is a syndrome; is a Acro-Osteolysis; is a Musculoskeletal Abnormalities
